Organism: Homo sapiens
Source: DoRothEA
Confidence scale: A (highest, curated) to E (lowest, predicted from motifs or co-expression)

Confidence C, positive mode of regulation (55):
NCOR2, TLE5, RASGEF1A, HDAC11, MYO1C, TCF25, IQSEC1, SKI, FAAP100, MTCL1, PLEC, ZNF276, COL18A1, PPP6R1, ACAP3, FGFRL1, GAK, FNDC10, IER2, GALE, PIEZO1, FGFR3, YWHAZ, UNKL, METRNL,
DOCK6, GPT2, TRABD, SYMPK, CSNK1D, FAM20B, STIP1, RXRA, BCOR, LTBP3, USF2, RREB1, GNB1, EPS8L2, HOOK2, PPM1F, GRAMD1A, LYSMD2, MAST3, CELF5, CYFIP1, SGMS1, FAM78A, UBTF, CORO2A,
ARHGDIA, SRCIN1, HSP90AA1, NKD2, PIDD1

Transcription factor: THAP1 (THAP domain containing 1)
